Organism: Homo sapiens
Source: Probes & Drugs

Targets (6):
- ADORA3 (adenosine A3 receptor): biochemical pActivity 6.9; cellular pActivity 6.26
- ADORA2A (adenosine A2a receptor): biochemical pActivity 6.34
- TP53 (tumor protein p53): biochemical pActivity 5.1
- ADORA1 (adenosine A1 receptor): biochemical pActivity 6.92
- SLC29A1 (solute carrier family 29 member 1 (Augustine blood group)): biochemical pActivity 4.97
- ADORA2B (adenosine A2b receptor): biochemical pActivity 6.55

Compound: DNPH1i
